Transcription factor: SIX4 (SIX homeobox 4)
Species: Homo sapiens
Database: ChEA3 tissue library, endocrine glands
Content: genes co-expressed with the factor in samples of this tissue

Co-expressed genes (300):
HIF1A MEX3B PAQR3 FTH1P15 MAGEA3 COX6A1P2 TOR1B FOXD1 POLR3D TRPC4 MAGEA2 FEM1C TPBG ILRUN ELOVL4 ASPHD1 ZNF878 RP11-156P1.2 CBL TMED7-TICAM2 AC002075.3 ZNF670 ZBTB11 ZNF473 BAGE2
SMCR8 GNA13 MTND5P26 RAB8B ADAM20P3 SOCS4 CSAG2 GNG12 MAGEA6 RPS6KA3 CHD1 NUFIP2 NCR3LG1 USP36 GPR176 RNF175 LAMP2 FBXO33 MAPK6P3 MAD2L2 TLCD3A YWHAG C9orf153 MAGEA2B RCOR1
KPNA4 MEX3D CDK2 ZSCAN22 ZNF35 AL022344.2 IL24 OSBPL8 ARSJ RP11-529H22.1 MTND4P32 SLC6A8 PVR DYRK3 SGPP1 NOC2L PTBP3 RAB3B GBE1 RPRD1B PNP LRRC8E PLEKHA8 HOXB9 OSER1
YES1 GNL2 CTD-2540L5.9 SPTY2D1 AMD1 CPEB2 PTGS2 MID1 WIPF2 LCORL MAGEC2 PTAR1 ZNF281 ADCY10 TFAP2E UBA6 HECA PPTC7 MAPK6 SEC24A ADM HES4 ADAM21 PHTF2 RALGAPA1P1
MAFG CYCS NUP153 PAICSP1 NFIL3 HACD2 ADAM17 GLRB RLIM TP53TG5 MFAP3 RP11-235P11.1 SLC16A1 ZSWIM4 ZBTB21 CTD-2561J22.2 CLIP2 ENTPD7 MED1 SYNGR3 RELT TIPARP KLHL25 CSAG1 MTPN
GABRQ LRTM3 SRFBP1 GPR3 RYBP RP11-18B3.2 MAGEB2 ZNF787 DUSP3 AOC2 RP4-814D15.1 B3GNT5 TFRC CDK5R1 KLHL15 AL365181.1 THAP12P3 SLC35A2 NAA11 ZNF695 TFPI2 CD70 ONECUT2 ZNF805 RP11-814E24.1
ZNF823 CBX5P1 CLDND1 ULBP3 TAF9 ZSCAN20 PPP1R15A EPHB2 TAF4B RBM27 TMPRSS15 VENTXP3 ZNF680P1 IFRD1 TNFSF9 GPNMB HMGB1P14 RP11-212D19.5 ZBTB6 EAF1 GPRIN1 ZBTB9 ARL13B SLC19A2 MCM7
PSEN1 SLC38A2 RLF PI4K2A RIMBP3C CCNT1 STRIP2 RP11-59E19.3 CEND1 EIF5A2 AC004980.10 ELL2 OR2W6P HDGFL1 BAZ1A KYAT1 NPAT NXF2B ZSWIM6 RP11-30H9.1 KDSR PPM1AP1 LRRC66 ZNF844 CDKN2B
DMRTA1 PANK3 PAGE2 KHDRBS3 E2F1 ETF1 FANCB SDCBP MAP3K9 DOK5 BAG4 ARHGAP5 SLC25A1P5 PYGO1 NEU1 NUP58 SERPINB2 CDKN2AIP GAD2 SPAG1 GJC2 PAGE5 AK4 MAGEA12 C4orf46
RRAGD RP11-272L13.4 DDX27 LMTK2 LYPD1 C2orf66 ZNF367 FRAT2 CTAG2 AC009022.1 RP11-330M2.4 SMURF1 UBQLN1 TRMT61A SLC9A6 LA16C-60H5.7 KLHL26 ABHD5 CSAG4 SLC4A7 ZNRF2P1 PIP4K2C ZC3H12A RBL1 RRAGC
SLC7A5P2 SHOX2 ZNF625-ZNF20 GCNT1P2 RPL41P2 ATG4D CLIC4 WDR47 ADGRG6 ELL MOB1A LIMA1 CTD-2114J12.1 LUZP1 FERMT2 CELF1 CTBP2P8 SLC38A1 ZNF887P C1GALT1 FGF2 PLSCR2 OR2B2 NIPA1 RNF103-CHMP3
WDR49 SIRT1 HBS1L TMEM38A CTD-2102P23.1 RBM15 HAUS2 ADNP2 MIMS1 RPS26P6 MIPEPP1 TUBB2A PMAIP1 AC073091.2 MEX3C PRR35 TANC2 RELL2 YBX1 CFHR3 NAP1L4P1 KLHL11 CTDSPL2 GUCY2F RP11-393I2.2
